# GOMF_SODIUM_CHANNEL_ACTIVITY

Organism: Homo sapiens
Source: MSigDB 2026.2.Hs, GO molecular function

sodium channel activity

Members (49):
TMEM43, MCOLN3, HCN4, SCN5A, ASIC4, SHROOM2, SCN2A, SCN10A, SCN9A, SCNN1A, TRPV3, GRIK1, ASIC2, TRPM4, PKD2, GRIK4, TRPM5, SCNN1D, KCNK1, NALCN, KCNK3, SCN2B, P2RX7, SLC4A11, SCN4B,
SCN4A, ASIC5, HCN3, SCNN1B, TPCN2, TPCN1, GRIK5, SCN3B, ASIC1, SCN7A, SCN3A, SCN8A, MCOLN1, PKD2L1, GRIN1, KCNK9, SCNN1G, SCN1A, SCN11A, HCN1, GRIK3, HCN2, ASIC3, GRIK2

Exact source: GO:0005272
